Structure: parhypural
Species: Danio rerio
Database: Alliance of Genome Resources curated wild-type expression
Description: Hemal arch and spine of preural centrum 1. The parhypural is defined as the most posterior hemal arch with an open canal through which the dorsal aorta passes.
Identifier: ZFA:0000438
Synonyms: parhyural; phy
Parent terms: is a specialized hemal arch and spine; part of preural 1 vertebra
Aspect: zebrafish anatomy

Genes expressed here (3):
- col2a1a (collagen, type II, alpha 1a): (Larval:Day 5, RNA in situ) PMID:17948314
- sox9a (SRY-box transcription factor 9a): (Larval:Day 6, RNA in situ) PMID:17948314; (Larval:Days 7-13, RNA in situ) PMID:17948314
- nog3 (noggin 3): (Larval:Day 5, RNA in situ) PMID:17948314
